# 7BS protein lysine methyltransferases

Organism: Homo sapiens
Source: HGNC gene groups

References: PMID:27407169, PMID:36997089.

Members (16):
ANTKMT ATPSCKMT CAMKMT CSKMT DOT1L EEF1AKMT1 EEF1AKMT2 EEF1AKMT3 EEF1AKMT4 EEF2KMT ETFBKMT METTL13 METTL21A METTL21C METTL22 VCPKMT

Identifier: HGNC group 2056
Parent terms: subgroup of 7BS protein methyltransferases
